GO term: aerobic respiration
Species: Mus musculus
Database: Gene Ontology annotations
Description: The enzymatic release of energy from inorganic and organic compounds (especially carbohydrates and fats) which requires oxygen as the terminal electron acceptor.
Identifier: GO:0009060
Parent terms: is a cellular respiration
Child terms with annotated genes: pyruvate decarboxylation to acetyl-CoA (9); glycolytic process (59); tricarboxylic acid cycle (31); oxidative phosphorylation (116); aerobic electron transport chain (62)
Aspect: biological process
Evidence codes: IBA biological aspect of ancestor; IDA direct assay; IEA electronic annotation; IMP mutant phenotype; ISO sequence orthology; ISS sequence or structural similarity; NAS non-traceable author statement

Genes annotated directly (58):
- Pank2 (pantothenate kinase 2): acts upstream of or within, IMP PMID:22983956
- Ndufa10 (NADH:ubiquinone oxidoreductase subunit A10): involved in, NAS PMID:30030361
- Ndufa3 (NADH:ubiquinone oxidoreductase subunit A3): involved in, NAS PMID:30030361
- Ndufa11 (NADH:ubiquinone oxidoreductase subunit A11): involved in, NAS PMID:30030361
- Ndufs6 (NADH:ubiquinone oxidoreductase core subunit S6): involved in, NAS PMID:30030361
- Sdhb (succinate dehydrogenase complex, subunit B, iron sulfur (Ip)): involved in, IBA
- Mtfr2 (mitochondrial fission regulator 2): involved in, IMP PMID:20568109; IBA
- mt-Nd4 (NADH dehydrogenase 4, mitochondrial): involved in, NAS PMID:30030361; IBA
- Ndufa12 (NADH:ubiquinone oxidoreductase subunit A12): involved in, NAS PMID:30030361
- Ndufv3 (NADH:ubiquinone oxidoreductase core subunit V3): involved in, NAS PMID:30030361
- Mup1 (major urinary protein 1): involved in, IDA PMID:19336396
- Ndufa9 (NADH:ubiquinone oxidoreductase subunit A9): involved in, NAS PMID:30030361
- Ndufs5 (NADH:ubiquinone oxidoreductase core subunit S5): involved in, NAS PMID:30030361
- Ndufb1 (NADH:ubiquinone oxidoreductase subunit B1): involved in, NAS PMID:30030361
- Cat (catalase): acts upstream of or within, IMP PMID:15178682
- Ndufb3 (NADH:ubiquinone oxidoreductase subunit B3): involved in, NAS PMID:30030361
- Ahdc1 (AT hook, DNA binding motif, containing 1): acts upstream of or within, IMP PMID:37819197
- Ndufs3 (NADH:ubiquinone oxidoreductase core subunit S3): involved in, NAS PMID:30030361
- mt-Nd3 (NADH dehydrogenase 3, mitochondrial): involved in, NAS PMID:30030361
- Ndufb11 (NADH:ubiquinone oxidoreductase subunit B11): involved in, NAS PMID:30030361
- Ndufa13 (NADH:ubiquinone oxidoreductase subunit A13): involved in, NAS PMID:30030361
- Ndufs4 (NADH:ubiquinone oxidoreductase core subunit S4): involved in, NAS PMID:30030361
- Ndufc2 (NADH:ubiquinone oxidoreductase subunit C2): involved in, NAS PMID:30030361
- Ndufb7 (NADH:ubiquinone oxidoreductase subunit B7): involved in, NAS PMID:30030361
- Ndufa7 (NADH:ubiquinone oxidoreductase subunit A7): involved in, NAS PMID:30030361
- mt-Nd6 (NADH dehydrogenase 6, mitochondrial): involved in, NAS PMID:30030361
- Ndufb4 (NADH:ubiquinone oxidoreductase subunit B4): involved in, NAS PMID:30030361
- Ndufs1 (NADH:ubiquinone oxidoreductase core subunit S1): involved in, NAS PMID:30030361
- Ucn (urocortin): involved in, ISO; IEA
- mt-Nd4l (NADH dehydrogenase 4L, mitochondrial): involved in, NAS PMID:30030361
- Ndufs2 (NADH:ubiquinone oxidoreductase core subunit S2): involved in, NAS PMID:30030361
- Ndufv1 (NADH:ubiquinone oxidoreductase core subunit V1): involved in, NAS PMID:30030361
- Mtfr1l (mitochondrial fission regulator 1-like): involved in, IBA
- Oxa1l (oxidase assembly 1-like): involved in, IEA; ISO
- Ndufb5 (NADH:ubiquinone oxidoreductase subunit B5): involved in, NAS PMID:30030361
- Ndufa2 (NADH:ubiquinone oxidoreductase subunit A2): involved in, NAS PMID:30030361
- Adsl (adenylosuccinate lyase): involved in, ISO; IEA
- Ndufab1 (NADH:ubiquinone oxidoreductase subunit AB1): involved in, NAS PMID:30030361
- mt-Nd5 (NADH dehydrogenase 5, mitochondrial): involved in, NAS PMID:30030361
- Mtfr1 (mitochondrial fission regulator 1): involved in, IMP PMID:20568109; IBA
- Ndufs8 (NADH:ubiquinone oxidoreductase core subunit S8): involved in, NAS PMID:30030361
- mt-Nd2 (NADH dehydrogenase 2, mitochondrial): involved in, NAS PMID:30030361
- Ndufs7 (NADH:ubiquinone oxidoreductase core subunit S7): involved in, NAS PMID:30030361; IBA
- mt-Nd1 (NADH dehydrogenase 1, mitochondrial): involved in, NAS PMID:30030361; IBA
- Ndufa8 (NADH:ubiquinone oxidoreductase subunit A8): involved in, NAS PMID:30030361
- Fxn (frataxin): acts upstream of or within, IMP PMID:16278235; IMP PMID:9405681
- mt-Co1 (cytochrome c oxidase I, mitochondrial): involved in, IEA; IBA
- Ndufb10 (NADH:ubiquinone oxidoreductase subunit B10): involved in, NAS PMID:30030361
- Ndufa6 (NADH:ubiquinone oxidoreductase subunit A6): involved in, NAS PMID:30030361
- Ndufb8 (NADH:ubiquinone oxidoreductase subunit B8): involved in, NAS PMID:30030361
- Ndufb6 (NADH:ubiquinone oxidoreductase subunit B6): involved in, NAS PMID:30030361
- Ndufb9 (NADH:ubiquinone oxidoreductase subunit B9): involved in, NAS PMID:30030361
- Ndufb2 (NADH:ubiquinone oxidoreductase subunit B2): involved in, NAS PMID:30030361
- Ndufa1 (NADH:ubiquinone oxidoreductase subunit A1): involved in, NAS PMID:30030361
- Cox10 (heme A:farnesyltransferase cytochrome c oxidase assembly factor 10): acts upstream of or within, IMP PMID:16782876
- Ndufv2 (NADH:ubiquinone oxidoreductase core subunit V2): involved in, NAS PMID:30030361
- Ndufa5 (NADH:ubiquinone oxidoreductase subunit A5): involved in, NAS PMID:30030361
- Ndufc1 (NADH:ubiquinone oxidoreductase subunit C1): involved in, NAS PMID:30030361

Genes annotated directly: involved in, ISS (5):
Mup11 Mup2 Mup3 Mup4 Mup5

Genes annotated directly: involved in, ISS; IEA; ISO (5):
Sirt3, Bloc1s1, Mdh2, Atp5f1d, Mfn2

Complexes and other annotated entities (1):
- Mitochondrial respiratory chain complex I: involved in, NAS PMID:30030361

Further genes annotated to more specific terms (156):
mt-Atp8 Idh3g Atp5pf Cyct Suclg2 Pgk2 Pfkfb2 Atp5me Gapdhrt Dlst Sirt6 Uqcrq Mtch2 Cox7c Fabp1 Pdha2 Cox7a2 Pfkm Dld Cox6a2 Atp5f1e Adpgk Cox6c Mttp Galt
Slc25a51 Aldoc Vdac1 Aldoa Cox5b Atp5pd Cox7b Coq9 Ucp2 Cox6b1 Kdg4 Idh3a Aldob Uqcrfs1 Gapdhs Nit2 Uqcr11 Pdha1 Sucla2 Mims2 Xpo4 Atp5f1c Cyc1 Mpi Gck
Coq7 Atp5pb Sdha Pfkfb1 Mir451b Sdhd Cox7b2 Snca Msh2 Pklr Bid Hk3 Cox7a1 Ndp Ep300 Mir451a Yap1 Fkrp Pfkfb3 L2hgdh Pgk1 Atp5po Atg5lrt Cox7a2l Hk2
Bcl2l13 Eno3 Pgam2 Suclg1 Rasl2-9 Cox8a Cox8b Uqcrc2 Eno1 Atp5f1b Cox4i1 Aco2 Dguok Mfsd8 Gale Hkdc1 Col6a1 Idh2 Atp5mg Gpr87 1700066M21Rik Idh1 Pfkp Cycs Bdnf
Tkfc Gapdhrt2 Uqcr10 Dlat Ran Enpp1 Cox5a Pfkl Uqcrh Tpi1 Cox6a1 mt-Atp6 Mpc1 Ogdh Mdh1b Cox6b2 4933405O20Rik Hk1 mt-Co2 Foxk1 Pdhx Uqcrb Cox4i2 Gpi1 mt-Cytb
Uqcc3 Sdhc Sdhaf2 Idh3b Pgam1 Galk1 Uqcrc1 Foxk2 Fh1 Gapdh Aldoart2 Csl Eno2 Stoml2 Pfkfb4 Mdh1 Selenon mt-Co3 Pdhb Eno4 Pkm Ogdhl Khk Lipa Hspa12a
Atp5f1a Cox8c Mpc2 Bpgm Cs Atp5mf
